Alzheimer's disease
Mus musculus, Alliance of Genome Resources disease annotations

A tauopathy that is characterized by memory lapses, confusion, emotional instability and progressive loss of mental ability and results in progressive memory loss, impaired thinking, disorientation, and changes in personality and mood starting and leads in advanced cases to a profound decline in cognitive and physical functioning and is marked histologically by the degeneration of brain neurons especially in the cerebral cortex and by the presence of neurofibrillary tangles and plaques containing beta-amyloid.

Identifier: DOID:10652
Synonyms: acute confusional senile dementia; AD; Alzheimer dementia (AD); Alzheimer disease; Alzheimer Sclerosis; Alzheimers dementia
Parent terms: is a dementia; is a tauopathy
Child terms with annotated genes: Alzheimer's disease 1 (11); Alzheimer's disease 2 (1); Alzheimer's disease 4 (2); Alzheimer's disease 3 (4); Alzheimer's disease 17 (1); Alzheimer's disease 18 (1); Alzheimer's disease 9 (1)
Evidence codes: IEA electronic annotation; TAS traceable author statement

Associated genes (440):
- Uchl1: implicated via orthology, IEA based on UCHL1 (Hsa)
- Dnm1: marker via orthology, IEA based on DNM1 (Hsa), Dnm1 (Rno)
- Dync1h1 (dynein cytoplasmic 1 heavy chain 1): marker via orthology, IEA based on DYNC1H1 (Hsa)
- Htra2: marker via orthology, IEA based on HTRA2 (Hsa)
- Gstm5: marker via orthology, IEA based on GSTM3 (Hsa)
- Abca1: implicated via orthology, IEA based on ABCA1 (Hsa)
- Sod1: marker via orthology, IEA based on SOD1 (Hsa), Sod1 (Rno)
- Gnas: marker via orthology, IEA based on GNAS (Hsa)
- Anxa5: marker via orthology, IEA based on ANXA5 (Hsa)
- Cox7c: marker via orthology, IEA based on COX7C (Hsa)
- Crh: marker via orthology, IEA based on CRH (Hsa)
- Mre11a: marker via orthology, IEA based on MRE11 (Hsa)
- Pepf: implicated via orthology, IEA based on Bace (Dme)
- Mbl2: implicated via orthology, IEA based on MBL2 (Hsa) | marker via orthology, IEA based on MBL2 (Hsa)
- Hspd1: marker via orthology, IEA based on HSPD1 (Hsa) | implicated via orthology, IEA based on Hspd1 (Rno)
- Cebpb: marker via orthology, IEA based on CEBPB (Hsa)
- Tuba3b: implicated via orthology, IEA based on TUB3 (Sce)
- Cdk5r1: implicated via orthology, IEA based on CDK5R1 (Hsa)
- Igf1r: marker via orthology, IEA based on Igf1r (Rno); IEA based on IGF1R (Hsa)
- Agtr1a: implicated via orthology, IEA based on AGTR1 (Hsa)
- Il1a: implicated via orthology, IEA based on IL1A (Hsa)
- Tnf: implicated via orthology, IEA based on TNF (Hsa) | marker via orthology, IEA based on TNF (Hsa)
- Aplp1: implicated via orthology, IEA based on Appl (Dme), apl-1 (Cel)
- Barhl1: marker via orthology, IEA based on BARHL1 (Hsa)
- Reg1 (regenerating islet-derived 1): marker via orthology, IEA based on REG1A (Hsa)
- Ass1: marker via orthology, IEA based on ASS1 (Hsa)
- Tmed10: marker via orthology, IEA based on TMED10 (Hsa)
- Tuba4a: implicated via orthology, IEA based on TUB3 (Sce)
- Gstp1 (glutathione S-transferase, pi 1): implicated via orthology, IEA based on GSTP1 (Hsa)
- Nae1: marker via orthology, IEA based on NAE1 (Hsa)
- Hba-a1: marker via orthology, IEA based on Hba-a1 (Rno)
- Ace: implicated via orthology, IEA based on Ace (Rno)
- Mapk8: marker via orthology, IEA based on MAPK8 (Hsa)
- Uqcrc1: marker via orthology, IEA based on UQCRC1 (Hsa)
- Hivep1: implicated via orthology, IEA based on sma-9 (Cel)
- Fas: marker via orthology, IEA based on FAS (Hsa)
- Mfn2: marker via orthology, IEA based on MFN2 (Hsa), Mfn2 (Rno)
- Chrna4: marker via orthology, IEA based on CHRNA4 (Hsa)
- Ep300: marker via orthology, IEA based on EP300 (Hsa)
- Mapk1: marker via orthology, IEA based on MAPK1 (Hsa)
- Casp2: marker via orthology, IEA based on CASP2 (Hsa)
- Abat: implicated via orthology, IEA based on ABAT (Hsa)
- Capn1: marker via orthology, IEA based on CAPN1 (Hsa)
- Hmox1: implicated via orthology, IEA based on HMOX1 (Hsa)
- Rcor3: implicated via orthology, IEA based on spr-1 (Cel)
- Rcor1: implicated via orthology, IEA based on spr-1 (Cel)
- Ctnnb1: marker via orthology, IEA based on CTNNB1 (Hsa), Ctnnb1 (Rno)
- Aqp4: marker via orthology, IEA based on AQP4 (Hsa)
- Htr2a: implicated via orthology, IEA based on Htr2a (Rno)
- Cftr: marker via orthology, IEA based on CFTR (Hsa)
- Dnaja4: implicated via orthology, IEA based on YDJ1 (Sce)
- Bcl2 (B cell leukemia/lymphoma 2): implicated via orthology, IEA based on Bcl2 (Rno) | marker via orthology, IEA based on BCL2 (Hsa), Bcl2 (Rno)
- Gstp3: implicated via orthology, IEA based on GSTP1 (Hsa)
- Eef2 (eukaryotic translation elongation factor 2): marker via orthology, IEA based on EEF2 (Hsa)
- Mt2: marker via orthology, IEA based on Mt2 (Rno)
- Npy: marker via orthology, IEA based on NPY (Hsa), Npy (Rno)
- Egr1: marker via orthology, IEA based on EGR1 (Hsa)
- Sirt1: implicated via orthology, IEA based on SIR2 (Sce)
- Tap2: implicated via orthology, IEA based on TAP2 (Hsa)
- Phactr2: marker via orthology, IEA based on PHACTR2 (Hsa)
- Pdgfb: marker via orthology, IEA based on PDGFB (Hsa)
- Gsr: marker via orthology, IEA based on GSR (Hsa), Gsr (Rno)
- Stat3: implicated via orthology, IEA based on STAT3 (Hsa)
- Cd36: marker via orthology, IEA based on CD36 (Hsa)
- Glud1: marker via orthology, IEA based on GLUD1 (Hsa)
- Adam10: marker via orthology, IEA based on Adam10 (Rno)
- Cyp51 (cytochrome P450, family 51): implicated via orthology, IEA based on ERG11 (Sce)
- Clock: implicated via orthology, IEA based on CLOCK (Hsa)
- Grn: implicated via orthology, IEA based on GRN (Hsa)
- Ttr: implicated via orthology, IEA based on TTR (Hsa)
- Atm: marker via orthology, IEA based on ATM (Hsa)
- Ang6: marker via orthology, IEA based on ANG (Hsa)
- Aldh2: implicated via orthology, IEA based on ALDH2 (Hsa)
- Pik3r1: implicated via orthology, IEA based on PIK3R1 (Hsa)
- Sirt3: marker via orthology, IEA based on SIRT3 (Hsa)
- Cast: marker via orthology, IEA based on CAST (Hsa)
- Tph1: implicated via orthology, IEA based on TPH1 (Hsa)
- Pak1: marker via orthology, IEA based on PAK1 (Hsa)
- Vim: marker via orthology, IEA based on VIM (Hsa)
- Pon1: implicated via orthology, IEA based on PON1 (Hsa)
- C1qb: marker via orthology, IEA based on C1QB (Hsa)
- Cym: implicated via orthology, IEA based on Bace (Dme)
- Mir212: marker via orthology, IEA based on MIR212 (Hsa)
- Adra1a: implicated via orthology, IEA based on ADRA1A (Hsa)
- Nrg1: marker via orthology, IEA based on NRG1 (Hsa) | implicated via orthology, IEA based on Nrg1 (Rno)
- Tm2d3: implicated via orthology, IEA based on amx (Dme)
- Apod: marker via orthology, IEA based on APOD (Hsa)
- Camk2a: marker via orthology, IEA based on CAMK2A (Hsa)
- Ntrk2 (neurotrophic tyrosine kinase, receptor, type 2): implicated via orthology, IEA based on NTRK2 (Hsa) | marker via orthology, IEA based on Ntrk2 (Rno)
- Htr1a: marker via orthology, IEA based on HTR1A (Hsa)
- Cav1: implicated, TAS (Cav1<tm1Mls>) PMID:21203469
- Psmc5: implicated via orthology, IEA based on RPT6 (Sce)
- Tuba1c: implicated via orthology, IEA based on TUB3 (Sce)
- Bace1: implicated via orthology, IEA based on BACE1 (Hsa) | marker via orthology, IEA based on Bace1 (Rno)
- S100b: implicated via orthology, IEA based on S100B (Hsa) | marker via orthology, IEA based on S100b (Rno)
- Ncstn: implicated via orthology, IEA based on NCSTN (Hsa); IEA based on NCSTN (Hsa), Nct (Dme)
- Eno1b: implicated via orthology, IEA based on ENO1 (Hsa)
- Gapdhrt2: marker via orthology, IEA based on GAPDH (Hsa) | implicated via orthology, IEA based on GAPDH (Hsa); IEA based on GAPDH (Hsa), Gapdh (Rno)
- Tm2d2: implicated via orthology, IEA based on amrt (Dme)
- Bak1: marker via orthology, IEA based on BAK1 (Hsa)
- Tbp: marker via orthology, IEA based on TBP (Hsa)
- Maoa: implicated via orthology, IEA based on MAOA (Hsa)
- Ngfr (nerve growth factor receptor (TNFR superfamily, member 16)): marker via orthology, IEA based on NGFR (Hsa), Ngfr (Rno) | implicated via orthology, IEA based on NGFR (Hsa)
- Il6: implicated via orthology, IEA based on Il6 (Rno)
- Kcnd1: implicated via orthology, IEA based on Shal (Dme)
- Cst3: marker via orthology, IEA based on CST3 (Hsa)
- Gapdhrt: implicated via orthology, IEA based on GAPDH (Hsa), Gapdh (Rno); IEA based on GAPDH (Hsa) | marker via orthology, IEA based on GAPDH (Hsa)
- Gdnf: marker via orthology, IEA based on GDNF (Hsa)
- Lep: implicated via orthology, IEA based on Lep (Rno) | marker via orthology, IEA based on LEP (Hsa)
- Rcan1: implicated via orthology, IEA based on RCAN1 (Hsa)
- Lrp1: implicated, TAS (Lrp1<tm2Her>) PMID:21159977 | marker via orthology, IEA based on Lrp1 (Rno) | implicated via orthology, IEA based on LRP1 (Hsa)
- Parp1: implicated via orthology, IEA based on PARP1 (Hsa)
- Klc1: implicated via orthology, IEA based on KLC1 (Hsa)
- Napb: marker via orthology, IEA based on NAPB (Hsa)
- Hfe: implicated via orthology, IEA based on HFE (Hsa)
- Fyn: marker via orthology, IEA based on FYN (Hsa)
- Atp5mg: marker via orthology, IEA based on ATP5MG (Hsa)
- Ide: marker via orthology, IEA based on IDE (Hsa), Ide (Rno) | implicated via orthology, IEA based on Ide (Rno)
- Cdk5: implicated via orthology, IEA based on CDK5 (Hsa) | marker via orthology, IEA based on Cdk5 (Rno)
- Ang5: marker via orthology, IEA based on ANG (Hsa)
- Pcmt1: marker via orthology, IEA based on PCMT1 (Hsa)
- Stox1: marker via orthology, IEA based on STOX1 (Hsa)
- Drd5: marker via orthology, IEA based on DRD5 (Hsa)
- Pbp2: marker via orthology, IEA based on PEBP1 (Hsa)
- Tnfrsf1b: marker via orthology, IEA based on TNFRSF1B (Hsa)
- Il1b: marker via orthology, IEA based on Il1b (Rno); IEA based on IL1B (Hsa) | implicated via orthology, IEA based on IL1B (Hsa), Il1b (Rno)
- Plau: implicated, TAS (Plau<tm1Mlg>) PMID:15615772 | implicated via orthology, IEA based on PLAU (Hsa)
- Igf1: implicated via orthology, IEA based on IGF1 (Hsa) | marker via orthology, IEA based on IGF1 (Hsa)
- Drd2: marker via orthology, IEA based on DRD2 (Hsa)
- mt-Nd4: marker via orthology, IEA based on MT-ND4 (Hsa)
- Icam1: implicated via orthology, IEA based on ICAM1 (Hsa)
- Hivep2: implicated via orthology, IEA based on sma-9 (Cel)
- Gstp2: implicated via orthology, IEA based on GSTP1 (Hsa)
- Cebpa: marker via orthology, IEA based on CEBPA (Hsa)
- Ngb: marker via orthology, IEA based on Ngb (Rno)
- Kcnc4: marker via orthology, IEA based on KCNC4 (Hsa)
- Hadhb: marker via orthology, IEA based on HADHB (Hsa)
- Ctss: marker via orthology, IEA based on CTSS (Hsa)
- Csnk1d: marker via orthology, IEA based on CSNK1D (Hsa) | implicated via orthology, IEA based on HRR25 (Sce)
- Agt (angiotensinogen): marker via orthology, IEA based on AGT (Hsa)
- Tm2d1: implicated via orthology, IEA based on bisc (Dme)
- Ccr5: implicated via orthology, IEA based on Ccr5 (Rno) | marker via orthology, IEA based on CCR5 (Hsa)
- Fis1: marker via orthology, IEA based on FIS1 (Hsa)
- Ephx1: marker via orthology, IEA based on EPHX1 (Hsa)
- Mapk14: marker via orthology, IEA based on Mapk14 (Rno)
- Ptgs2: implicated via orthology, IEA based on Ptgs2 (Rno) | marker via orthology, IEA based on PTGS2 (Hsa)
- Ndufb8: marker via orthology, IEA based on NDUFB8 (Hsa)
- Tomm40: implicated via orthology, IEA based on Tom40 (Dme)
- Hsd3b6: marker via orthology, IEA based on HSD3B2 (Hsa)
- Reg2: marker via orthology, IEA based on REG1A (Hsa)
- Appl1: implicated via orthology, IEA based on APPL1 (Hsa)
- Mt3: implicated via orthology, IEA based on MT3 (Hsa)
- Atp5f1a: marker via orthology, IEA based on Atp5f1a (Rno)
- Bdnf: marker via orthology, IEA based on BDNF (Hsa), Bdnf (Rno) | implicated via orthology, IEA based on BDNF (Hsa)
- Mrtfa (myocardin related transcription factor A): marker via orthology, IEA based on Mrtfa (Rno)
- Ntrk1: implicated via orthology, IEA based on NTRK1 (Hsa) | marker via orthology, IEA based on NTRK1 (Hsa)
- H2-Eb1: implicated via orthology, IEA based on HLA-DRB1 (Hsa)
- Sncg: marker via orthology, IEA based on SNCG (Hsa)
- Csnk1e: marker via orthology, IEA based on CSNK1E (Hsa) | implicated via orthology, IEA based on HRR25 (Sce)
- Psen1: implicated, TAS (Psen1<tm1Jzt>) PMID:11738035; TAS (Psen1<tm1Mpm>) PMID:9883847; TAS (Psen1<tm1Shn>) PMID:9160754; 4 more | implicated via orthology, IEA based on PSEN1 (Hsa), Psn (Dme), psen1 (Dre), sel-12 (Cel)
- Adam2: marker via orthology, IEA based on ADAM2 (Hsa)
- Drd3: marker via orthology, IEA based on DRD3 (Hsa)
- Esr1: implicated via orthology, IEA based on ESR1 (Hsa)
- Apoa1: implicated via orthology, IEA based on APOA1 (Hsa)
- Lpl: implicated via orthology, IEA based on LPL (Hsa)
- Esr2: implicated via orthology, IEA based on ESR2 (Hsa) | marker via orthology, IEA based on ESR2 (Hsa)
- Ercc3: marker via orthology, IEA based on ERCC3 (Hsa)
- Tsc2: marker via orthology, IEA based on TSC2 (Hsa)
- Lrpap1: implicated via orthology, IEA based on LRPAP1 (Hsa)
- Atf2: marker via orthology, IEA based on ATF2 (Hsa)
- Ppp3r1: implicated via orthology, IEA based on PPP3R1 (Hsa)
- Il7: marker via orthology, IEA based on IL7 (Hsa)
- Hsd3b8: marker via orthology, IEA based on HSD3B2 (Hsa)
- Pck1: implicated via orthology, IEA based on PCK1 (Hsa)
- Atp5f1d: marker via orthology, IEA based on ATP5F1D (Hsa)
- Mme: implicated, TAS (Mme<tm1Cge>) PMID:11375493 | implicated via orthology, IEA based on MME (Hsa) | marker via orthology, IEA based on Mme (Rno)
- Nectin2: implicated via orthology, IEA based on NECTIN2 (Hsa)
- Drd4: marker via orthology, IEA based on DRD4 (Hsa)
- Slc1a2: marker via orthology, IEA based on Slc1a2 (Rno)
- Mmp9: marker via orthology, IEA based on MMP9 (Hsa)
- App: implicated, TAS (App<tm1Cep>) PMID:8798542; TAS (App<tm1.1Cep>) PMID:8798542; TAS (Tg(tetO-APPSwInd)102Dbo) PMID:16279840; 7 more | implicated via orthology, IEA based on APP (Hsa); IEA based on APP (Hsa), App (Rno), Appl (Dme), apl-1 (Cel) | marker via orthology, IEA based on APP (Hsa), App (Rno)
- Il33: implicated, TAS (Il33<tm1(KOMP)Vlcg>) PMID:28675392
- Ppargc1a: implicated via orthology, IEA based on Ppargc1a (Rno) | marker via orthology, IEA based on PPARGC1A (Hsa)
- Ngf (nerve growth factor): marker via orthology, IEA based on Ngf (Rno)
- Pnmt: implicated via orthology, IEA based on PNMT (Hsa)
- Nos1: implicated via orthology, IEA based on NOS1 (Hsa) | marker via orthology, IEA based on NOS1 (Hsa)
- Irs2: marker via orthology, IEA based on IRS2 (Hsa)
- Igf2: marker via orthology, IEA based on IGF2 (Hsa), Igf2 (Rno)
- Nos2: marker via orthology, IEA based on NOS2 (Hsa) | implicated via orthology, IEA based on Nos2 (Rno)
- Apbb2: implicated via orthology, IEA based on APBB2 (Hsa)
- Ccr1l1: marker via orthology, IEA based on CCR1 (Hsa)
- Ppara: implicated via orthology, IEA based on PPARA (Hsa)
- Tfam: implicated via orthology, IEA based on TFAM (Hsa)
- Spint1: marker via orthology, IEA based on SPINT1 (Hsa)
- Fadd: marker via orthology, IEA based on FADD (Hsa)
- Fxyd6: marker via orthology, IEA based on FXYD6 (Hsa)
- Ercc2: marker via orthology, IEA based on ERCC2 (Hsa)
- Gapdh: implicated via orthology, IEA based on GAPDH (Hsa); IEA based on GAPDH (Hsa), Gapdh (Rno) | marker via orthology, IEA based on GAPDH (Hsa)
- Il3: marker via orthology, IEA based on IL3 (Hsa)
- Hsd3b2: marker via orthology, IEA based on HSD3B2 (Hsa)
- Timp2: marker via orthology, IEA based on TIMP2 (Hsa)
- Adam9: marker via orthology, IEA based on Adam9 (Rno)
- Picalm: implicated via orthology, IEA based on lap (Dme)
- Tomm40l: implicated via orthology, IEA based on Tom40 (Dme)
- Clu: marker via orthology, IEA based on CLU (Hsa)
- Gsk3a (glycogen synthase kinase 3 alpha): implicated via orthology, IEA based on sgg (Dme)
- Klk6: implicated via orthology, IEA based on KLK6 (Hsa)
- Kcnd3: implicated via orthology, IEA based on Shal (Dme)
- Pgc: implicated via orthology, IEA based on Bace (Dme)
- Plcg1: marker via orthology, IEA based on PLCG1 (Hsa)
- Nudt1: marker via orthology, IEA based on NUDT1 (Hsa)
- Ache: implicated via orthology, IEA based on ACHE (Hsa)
- Casp9: marker via orthology, IEA based on CASP9 (Hsa), Casp9 (Rno)
- Aif1: marker via orthology, IEA based on AIF1 (Hsa)
- Kcnma1: implicated via orthology, IEA based on KCNMA1 (Hsa)
- Kcnd2: implicated via orthology, IEA based on Shal (Dme)
- H2-Eb2: implicated via orthology, IEA based on HLA-DRB1 (Hsa)
- Xrn1 (5'-3' exoribonuclease 1): implicated via orthology, IEA based on XRN1 (Hsa)
- Ccng1: marker via orthology, IEA based on CCNG1 (Hsa)
- Dnaja1: implicated via orthology, IEA based on YDJ1 (Sce)
- Hnrnpa2b1: marker via orthology, IEA based on HNRNPA2B1 (Hsa)
- Sod2: implicated via orthology, IEA based on SOD2 (Hsa), SOD2 (Sce)
- Hif1a: marker via orthology, IEA based on HIF1A (Hsa)
- Wt1: implicated via orthology, IEA based on WT1 (Hsa)
- Pawr: marker via orthology, IEA based on PAWR (Hsa)
- Notch3: implicated via orthology, IEA based on lin-12 (Cel)
- Epha4: marker via orthology, IEA based on EPHA4 (Hsa)
- Tlr4: implicated via orthology, IEA based on TLR4 (Hsa)
- Chrna7: marker via orthology, IEA based on CHRNA7 (Hsa)
- Ccl5: marker via orthology, IEA based on CCL5 (Hsa)
- Gsto1: implicated via orthology, IEA based on GSTO1 (Hsa)
- Mdm4: marker via orthology, IEA based on MDM4 (Hsa)
- Notch4: implicated via orthology, IEA based on lin-12 (Cel)
- Atr: marker via orthology, IEA based on ATR (Hsa)
- Slc25a4: marker via orthology, IEA based on SLC25A4 (Hsa)
- Ins2: marker via orthology, IEA based on Ins2 (Rno)
- Nfe2l2: implicated via orthology, IEA based on NFE2L2 (Hsa) | marker via orthology, IEA based on Nfe2l2 (Rno)
- Lrp8: implicated via orthology, IEA based on LRP8 (Hsa)
- Alox15 (arachidonate 15-lipoxygenase): marker via orthology, IEA based on ALOX15 (Hsa)
- Casp4: marker via orthology, IEA based on CASP5 (Hsa)
- Bcl2l1: marker via orthology, IEA based on BCL2L1 (Hsa)
- Atp7a: marker via orthology, IEA based on Atp7a (Rno)
- Nrp1: marker via orthology, IEA based on NRP1 (Hsa)
- Psen2: implicated via orthology, IEA based on PSEN2 (Hsa), Psn (Dme), sel-12 (Cel); IEA based on PSEN2 (Hsa)
- Bcl2l2: marker via orthology, IEA based on BCL2L2 (Hsa), Bcl2l2 (Rno)
- Tuba1a: implicated via orthology, IEA based on TUB3 (Sce)
- Selp: marker via orthology, IEA based on SELP (Hsa)
- A2m: implicated via orthology, IEA based on A2M (Hsa)
- Eef2k: marker via orthology, IEA based on EEF2K (Hsa)
- Cdk7 (cyclin dependent kinase 7): marker via orthology, IEA based on CDK7 (Hsa)
- Pcsk1n (proprotein convertase subtilisin/kexin type 1 inhibitor): marker via orthology, IEA based on PCSK1N (Hsa)
- Ins1: marker via orthology, IEA based on Ins1 (Rno)
- Ucp1: marker via orthology, IEA based on UCP1 (Hsa)
- Ndufs3: marker via orthology, IEA based on NDUFS3 (Hsa)
- Epo: implicated via orthology, IEA based on EPO (Hsa)
- Mmp2: marker via orthology, IEA based on MMP2 (Hsa)
- Hspa1b (heat shock protein family A (Hsp70) member 1B): implicated via orthology, IEA based on HSPA1B (Hsa)
- Itpr1: marker via orthology, IEA based on ITPR1 (Hsa)
- Epor: marker via orthology, IEA based on EPOR (Hsa)
- Eif2s1: implicated via orthology, IEA based on EIF2S1 (Hsa) | marker via orthology, IEA based on EIF2S1 (Hsa)
- Ctse: implicated via orthology, IEA based on Bace (Dme)
- E2f1: marker via orthology, IEA based on E2F1 (Hsa)
- Ang3: marker via orthology, IEA based on ANG (Hsa)
- Glul: marker via orthology, IEA based on GLUL (Hsa)
- Sox6: implicated via orthology, IEA based on Sox102F (Dme)
- Sorl1: implicated via orthology, IEA based on SORL1 (Hsa)
- Ndufa6: marker via orthology, IEA based on NDUFA6 (Hsa)
- Cyp46a1: implicated via orthology, IEA based on CYP46A1 (Hsa)
- L1cam: marker via orthology, IEA based on L1CAM (Hsa)
- Il6ra: implicated via orthology, IEA based on IL6R (Hsa)
- Ang: marker via orthology, IEA based on ANG (Hsa)
- Snrpa: marker via orthology, IEA based on SNRPA (Hsa)
- Igfbp3: marker via orthology, IEA based on IGFBP3 (Hsa)
- Cyp19a1: implicated via orthology, IEA based on CYP19A1 (Hsa)
- Serpine2: implicated via orthology, IEA based on SERPINE2 (Hsa)
- Bptf: marker via orthology, IEA based on BPTF (Hsa)
- Ece1: implicated via orthology, IEA based on ECE1 (Hsa)
- Akap5: marker via orthology, IEA based on AKAP5 (Hsa)
- Mapk10 (mitogen-activated protein kinase 10): marker via orthology, IEA based on MAPK10 (Hsa)
- Fgf1: marker via orthology, IEA based on FGF1 (Hsa)
- Sox13 (SRY (sex determining region Y)-box 13): implicated via orthology, IEA based on Sox102F (Dme)
- Plcd1: marker via orthology, IEA based on PLCD1 (Hsa)
- Mcm2 (minichromosome maintenance complex component 2): implicated via orthology, IEA based on MCM2 (Hsa)
- Ndufa2 (NADH:ubiquinone oxidoreductase subunit A2): marker via orthology, IEA based on NDUFA2 (Hsa)
- Grin2b: implicated via orthology, IEA based on GRIN2B (Hsa)
- Tuba1b: implicated via orthology, IEA based on TUB3 (Sce)
- Cdc42: marker via orthology, IEA based on CDC42 (Hsa)
- Rcor2: implicated via orthology, IEA based on spr-1 (Cel)
- Insr (insulin receptor): marker via orthology, IEA based on INSR (Hsa), Insr (Rno)
- Syp: marker via orthology, IEA based on SYP (Hsa), Syp (Rno)
- Sox5: implicated via orthology, IEA based on Sox102F (Dme)
- Ikbkb: marker via orthology, IEA based on Ikbkb (Rno)
- Ppp1r9b: marker via orthology, IEA based on PPP1R9B (Hsa)
- Il6st (interleukin 6 signal transducer): marker via orthology, IEA based on IL6ST (Hsa)
- Serpinf1: implicated via orthology, IEA based on Serpinf1 (Rno) | marker via orthology, IEA based on SERPINF1 (Hsa)
- Agtr1b: implicated via orthology, IEA based on AGTR1 (Hsa)
- Ank3: implicated via orthology, IEA based on Ank2 (Dme)
- mt-Nd1: marker via orthology, IEA based on MT-ND1 (Hsa)
- Ptgs1: marker via orthology, IEA based on PTGS1 (Hsa) | implicated via orthology, IEA based on Ptgs1 (Rno)
- Ank2: implicated via orthology, IEA based on Ank2 (Dme)
- Dlg4 (discs large MAGUK scaffold protein 4): marker via orthology, IEA based on DLG4 (Hsa)
- Bad: marker via orthology, IEA based on BAD (Hsa)
- Apoc1: implicated via orthology, IEA based on APOC1 (Hsa)
- Hras: marker via orthology, IEA based on HRAS (Hsa)
- Ppp2r2b: implicated via orthology, IEA based on PPP2R2B (Hsa)
- Adrb3: implicated via orthology, IEA based on ADRB3 (Hsa)
- Hsd17b10 (hydroxysteroid (17-beta) dehydrogenase 10): marker via orthology, IEA based on HSD17B10 (Hsa)
- Prkcb: marker via orthology, IEA based on PRKCB (Hsa)
- Nrgn: marker via orthology, IEA based on NRGN (Hsa)
- mt-Nd2: implicated via orthology, IEA based on MT-ND2 (Hsa)
- Brip1: marker via orthology, IEA based on BRIP1 (Hsa)
- Snca: marker via orthology, IEA based on SNCA (Hsa)
- Nefm: implicated via orthology, IEA based on NEFM (Hsa)
- Hsd3b5: marker via orthology, IEA based on HSD3B2 (Hsa)
- Gsk3b: implicated via orthology, IEA based on GSK3B (Hsa), Gsk3b (Rno), sgg (Dme)
- Hmgcr: implicated via orthology, IEA based on HMGCR (Hsa)
- Tubal3: implicated via orthology, IEA based on TUB3 (Sce)
- Mapt: implicated via orthology, IEA based on MAPT (Hsa); IEA based on MAPT (Hsa), Mapt (Rno) | marker via orthology, IEA based on MAPT (Hsa)
- Bax: marker via orthology, IEA based on BAX (Hsa), Bax (Rno)
- Ldlr: implicated via orthology, IEA based on LDLR (Hsa)
- Casp12: marker via orthology, IEA based on Casp12 (Rno)
- Akr7a5: marker via orthology, IEA based on AKR7A2 (Hsa)
- Vldlr: implicated via orthology, IEA based on VLDLR (Hsa)
- Acadvl: marker via orthology, IEA based on ACADVL (Hsa)
- Snap91: marker via orthology, IEA based on SNAP91 (Hsa) | implicated via orthology, IEA based on lap (Dme)
- Pparg: implicated via orthology, IEA based on PPARG (Hsa)
- Calm1: marker via orthology, IEA based on CALM1 (Hsa)
- Il2: implicated via orthology, IEA based on IL2 (Hsa) | marker via orthology, IEA based on IL2 (Hsa)
- Mfn1: marker via orthology, IEA based on MFN1 (Hsa)
- Csnk1a1: marker via orthology, IEA based on CSNK1A1 (Hsa) | implicated via orthology, IEA based on HRR25 (Sce)
- Chat: marker via orthology, IEA based on Chat (Rno) | implicated via orthology, IEA based on CHAT (Hsa)
- Ndufa5 (NADH:ubiquinone oxidoreductase subunit A5): marker via orthology, IEA based on NDUFA5 (Hsa)
- Pitrm1: implicated via orthology, IEA based on CYM1 (Sce)
- Htr6: implicated via orthology, IEA based on HTR6 (Hsa)
- Calm4: marker via orthology, IEA based on CALML5 (Hsa)
- Casp7: implicated via orthology, IEA based on CASP7 (Hsa)
- Ang4: marker via orthology, IEA based on ANG (Hsa)
- Bche: implicated via orthology, IEA based on BCHE (Hsa) | marker via orthology, IEA based on BCHE (Hsa)
- Gsto2: implicated via orthology, IEA based on GSTO2 (Hsa)
- Hsd3b3: marker via orthology, IEA based on HSD3B2 (Hsa)
- Pon3: implicated via orthology, IEA based on PON3 (Hsa)
- Ang2: marker via orthology, IEA based on ANG (Hsa)
- C5ar1: marker via orthology, IEA based on C5AR1 (Hsa)
- Gss: implicated via orthology, IEA based on GSS (Hsa)
- Casp6 (caspase 6): marker via orthology, IEA based on CASP6 (Hsa)
- Mapk9 (mitogen-activated protein kinase 9): marker via orthology, IEA based on MAPK9 (Hsa)
- Grin2a: marker via orthology, IEA based on GRIN2A (Hsa)
- Lipc: implicated via orthology, IEA based on LIPC (Hsa)
- Hsd3b4 (hydroxy-delta-5-steroid dehydrogenase, 3 beta- and steroid delta-isomerase 4): marker via orthology, IEA based on HSD3B2 (Hsa)
- Casp1: marker via orthology, IEA based on CASP1 (Hsa)
- Thbd: marker via orthology, IEA based on THBD (Hsa)
- Casp8: marker via orthology, IEA based on CASP8 (Hsa), Casp8 (Rno)
- Slc2a3: marker via orthology, IEA based on SLC2A3 (Hsa)
- Ptpn5 (protein tyrosine phosphatase, non-receptor type 5): marker via orthology, IEA based on PTPN5 (Hsa)
- Bace2: marker via orthology, IEA based on BACE2 (Hsa) | implicated via orthology, IEA based on BACE2 (Hsa)
- Hsd3b9: marker via orthology, IEA based on HSD3B2 (Hsa)
- Plcb1: implicated, TAS (Plcb1<tm1Hssh>) PMID:9305844 | marker via orthology, IEA based on PLCB1 (Hsa)
- Gstt1: implicated via orthology, IEA based on GSTT1 (Hsa)
- C2: implicated via orthology, IEA based on C2 (Hsa)
- Cib1: marker via orthology, IEA based on Cib1 (Rno)
- Baiap2: marker via orthology, IEA based on BAIAP2 (Hsa)
- Il10: implicated via orthology, IEA based on IL10 (Hsa)
- Hsf1 (heat shock factor 1): marker via orthology, IEA based on Hsf1 (Rno)
- Eno1: implicated via orthology, IEA based on ENO1 (Hsa)
- Dbn1: marker via orthology, IEA based on DBN1 (Hsa)
- Adam17: implicated via orthology, IEA based on ADAM17 (Hsa) | marker via orthology, IEA based on Adam17 (Rno)
- Apbb1 (amyloid beta precursor protein binding family B member 1): implicated via orthology, IEA based on APBB1 (Hsa)
- Tnfrsf1a: marker via orthology, IEA based on TNFRSF1A (Hsa)
- Igfbp2: marker via orthology, IEA based on IGFBP2 (Hsa)
- Ncam1: marker via orthology, IEA based on Ncam1 (Rno)
- Hspa9 (heat shock protein family A (Hsp70) member 9): marker via orthology, IEA based on HSPA9 (Hsa)
- Capn2: marker via orthology, IEA based on CAPN2 (Hsa)
- Nos3: implicated via orthology, IEA based on NOS3 (Hsa) | marker via orthology, IEA based on NOS3 (Hsa)
- Fgfr1: marker via orthology, IEA based on FGFR1 (Hsa)
- Aoc3: marker via orthology, IEA based on AOC3 (Hsa)
- Dnm1l: marker via orthology, IEA based on DNM1L (Hsa)
- Cd40lg: marker via orthology, IEA based on CD40LG (Hsa)
- Ncf2: implicated via orthology, IEA based on NCF2 (Hsa)
- Atg5lrt (ATP synthase, H+ transporting, mitochondrial F0 complex, subunit G, retrotransposed): marker via orthology, IEA based on ATP5MG (Hsa)
- Calm5: marker via orthology, IEA based on CALML5 (Hsa)
- Elk1: marker via orthology, IEA based on ELK1 (Hsa)
- Becn1 (beclin 1, autophagy related): marker via orthology, IEA based on BECN1 (Hsa)
- Ireb2 (iron responsive element binding protein 2): implicated via orthology, IEA based on IREB2 (Hsa)
- Eif2ak2: implicated via orthology, IEA based on EIF2AK2 (Hsa)
- Maob: implicated via orthology, IEA based on MAOB (Hsa)
- Pin1: implicated, TAS (Pin1<tm1Tuc>) PMID:16554819
- Notch2: implicated via orthology, IEA based on lin-12 (Cel)
- Snrnp70: marker via orthology, IEA based on SNRNP70 (Hsa)
- Slc2a1 (solute carrier family 2 (facilitated glucose transporter), member 1): marker via orthology, IEA based on SLC2A1 (Hsa)
- Adipoq: marker via orthology, IEA based on ADIPOQ (Hsa)
- Nbn: marker via orthology, IEA based on NBN (Hsa)
- Sncb: marker via orthology, IEA based on SNCB (Hsa)
- C3: implicated via orthology, IEA based on C3 (Hsa)
- Prkn: marker via orthology, IEA based on PRKN (Hsa)
- Hsd17b3: marker via orthology, IEA based on HSD17B3 (Hsa)
- Map2 (microtubule-associated protein 2): implicated via orthology, IEA based on Map2 (Rno)
- Eef1a2: marker via orthology, IEA based on EEF1A2 (Hsa)
- Slc8a1: marker via orthology, IEA based on SLC8A1 (Hsa)
- Hsp90aa1 (heat shock protein 90, alpha (cytosolic), class A member 1): marker via orthology, IEA based on HSP90AA1 (Hsa)
- Il4: implicated via orthology, IEA based on IL4 (Hsa)
- Aifm1: marker via orthology, IEA based on AIFM1 (Hsa)
- Hadha: marker via orthology, IEA based on HADHA (Hsa)
- Hspb1: marker via orthology, IEA based on Hspb1 (Rno)
- Pon2: implicated via orthology, IEA based on PON2 (Hsa)
- Grin1: marker via orthology, IEA based on GRIN1 (Hsa)
- Casp3: marker via orthology, IEA based on CASP3 (Hsa), Casp3 (Rno)
- Hnrnpa1: marker via orthology, IEA based on HNRNPA1 (Hsa)
- Opa1 (OPA1, mitochondrial dynamin like GTPase): marker via orthology, IEA based on OPA1 (Hsa)
- Egf: marker via orthology, IEA based on EGF (Hsa)
- Ccr1: marker via orthology, IEA based on CCR1 (Hsa)
- Foxo3: marker via orthology, IEA based on FOXO3 (Hsa)
- Apoa4: implicated via orthology, IEA based on APOA4 (Hsa)
- Sell: marker via orthology, IEA based on SELL (Hsa)
- Ctsd: implicated via orthology, IEA based on CTSD (Hsa)
- Aplp2: implicated via orthology, IEA based on Aplp2 (Rno), Appl (Dme), apl-1 (Cel)
- Slc8a3: marker via orthology, IEA based on SLC8A3 (Hsa)
- Slc8a2: marker via orthology, IEA based on SLC8A2 (Hsa)
- Apoe: implicated via orthology, IEA based on APOE (Hsa) | marker via orthology, IEA based on APOE (Hsa), Apoe (Rno)
- Ndufb3: marker via orthology, IEA based on NDUFB3 (Hsa)
- Mir132: marker via orthology, IEA based on MIR132 (Hsa)
- Nefl: marker via orthology, IEA based on NEFL (Hsa)
- Dlst: implicated via orthology, IEA based on DLST (Hsa)
- Apc: marker via orthology, IEA based on APC (Hsa)
- Hspa1a: implicated via orthology, IEA based on HSPA1A (Hsa)
- Pebp1: marker via orthology, IEA based on PEBP1 (Hsa)
- Dnaja2: implicated via orthology, IEA based on YDJ1 (Sce)
- Irs1: marker via orthology, IEA based on IRS1 (Hsa), Irs1 (Rno) | implicated via orthology, IEA based on IRS1 (Hsa)
- Drd1: marker via orthology, IEA based on DRD1 (Hsa)
- Ager: implicated via orthology, IEA based on AGER (Hsa), Ager (Rno)
- Gucy1b1: marker via orthology, IEA based on GUCY1B1 (Hsa)
- Gcg: implicated via orthology, IEA based on GCG (Hsa)
- Hsd3b1: marker via orthology, IEA based on HSD3B2 (Hsa)
- Ntf3: implicated via orthology, IEA based on NTF3 (Hsa)
- Fabp3: marker via orthology, IEA based on FABP3 (Hsa)
- Tuba3a: implicated via orthology, IEA based on TUB3 (Sce)
- Tardbp: marker via orthology, IEA based on TARDBP (Hsa)
- Vegfa: implicated via orthology, IEA based on VEGFA (Hsa)
- Reln: marker via orthology, IEA based on RELN (Hsa)
- Gapdhs: implicated via orthology, IEA based on GAPDHS (Hsa)
- Atp5po (ATP synthase peripheral stalk subunit OSCP): marker via orthology, IEA based on ATP5PO (Hsa)

Shown not to apply (3):
- Apba2 (amyloid beta precursor protein binding family A member 2): not implicated, TAS (Apba2<tm1Tsuz>) PMID:19420255
- Mapt : not implicated, TAS (Mapt<tm1Noh>) PMID:8202139
- Psen1 : not implicated, TAS (Psen1<tm1Psgh>) PMID:10962005

Further genes annotated to more specific terms (7):
- Abca7 (ATP-binding cassette, sub-family A member 7)
- Kif5c (kinesin family member 5C)
- Klc2 (kinesin light chain 2)
- Klc3 (kinesin light chain 3)
- Klc4 (kinesin light chain 4)
- Mpo (myeloperoxidase)
- Trem2 (triggering receptor expressed on myeloid cells 2)
